# hair disease

Organism: Caenorhabditis elegans
Source: Alliance of Genome Resources disease annotations
Evidence codes: IEA electronic annotation

An integumentary system disease that is located in hair.

Associated genes (2):
- ifc-1 (Intermediate filament protein ifc-1): implicated via orthology, IEA based on KRT75 (Hsa)
- ifc-2 (IF rod domain-containing protein;Intermediate Filament, C;Intermediate filament protein ifc-2): implicated via orthology, IEA based on KRT75 (Hsa)

Further genes annotated to more specific terms (75):
abt-1, adm-4, alr-1, bcs-1, ceh-43, ceh-53, cpi-2, cua-1, daf-12, dpff-1, dph-1, dph-2, dph-5, eps-8, F17E5.2, fard-1, fkh-6, gnrr-4, gsp-1, ham-3, hda-1, hda-3, hda-4, hlh-8, hmp-2,
ifa-1, ifa-3, ifb-1, ifb-2, ifd-1, irk-3, jmjd-2, K08B4.7, let-526, let-756, lin-12, lin-23, lsd-1, mua-6, nhr-48, nte-1, nte-2, ocr-1, ocr-2, ocr-4, odc-1, osm-9, phf-10, pop-1, ptpn-22,
rbm-28, rbr-2, rpl-21, rps-23, sbp-1, sem-2, set-11, skih-2, snfc-5, snr-6, soc-2, sox-4, spr-5, swsn-1, swsn-2.2, swsn-3, swsn-4, swsn-7, T23D8.3, try-1, ttc-37, vab-19, W03F9.1, xpd-1, Y56A3A.2

Identifier: DOID:421
Synonyms: hair diseases
Parent terms: is a integumentary system disease; is a skin disease
Child terms with annotated genes: Bamforth-Lazarus syndrome (1); Bjornstad syndrome (1); brachycephaly, trichomegaly, and developmental delay (1); inflammatory poikiloderma with hair abnormalities and acral keratoses (1); Naxos disease (1); trichohepatoenteric syndrome (2); trichodontoosseous syndrome (1); familial isolated trichomegaly (1); familial woolly hair syndrome (1); photosensitive trichothiodystrophy 1 (1); Menkes disease (2); hypertrichosis (17); hypotrichosis (46); Hirsutism (1)
